# N-acylneuraminate-9-phosphatase activity

Organism: Homo sapiens
Source: Gene Ontology annotations
Aspect: molecular function
Evidence codes: IBA biological aspect of ancestor; IDA direct assay; IEA electronic annotation

Catalysis of the reaction: N-acylneuraminate 9-phosphate + H2O = N-acylneuraminate + phosphate.

Genes annotated directly (1):
- NANP (N-acetylneuraminic acid phosphatase): enables, IDA PMID:16237198; IDA PMID:23747226; IEA; IBA

Identifier: GO:0050124
Parent terms: is a phosphatase activity
